# lymphoma

Organism: Mus musculus
Source: Alliance of Genome Resources disease annotations
Further genes annotated only to more specific terms: 307
Evidence codes: IEA electronic annotation; TAS traceable author statement

A hematologic cancer that affects lymphocytes that reside in the lymphatic system and in blood-forming organs.

Associated genes (13):
- Chd4 (chromodomain helicase DNA binding protein 4): implicated via orthology, IEA based on CHD4 (Hsa)
- Pafah1b2 (platelet-activating factor acetylhydrolase, isoform 1b, subunit 2): implicated via orthology, IEA based on PAFAH1B2 (Hsa)
- Rela (Rela proto-oncogene, NFKB subunit): implicated via orthology, IEA based on RELA (Hsa)
- Ubiad1 (UbiA prenyltransferase domain containing 1): implicated via orthology, IEA based on heix (Dme)
- Atm (ataxia telangiectasia mutated): implicated via orthology, IEA based on Atm (Rno)
- Hmga1 (high mobility group AT-hook 1): implicated, TAS (Tg(H2-K-Hmga1)#Lmsr) PMID:15150086
- Hspa1a (heat shock protein family A (Hsp70) member 1A): implicated via orthology, IEA based on Hspa1b (Rno)
- Hspa1b (heat shock protein family A (Hsp70) member 1B): implicated via orthology, IEA based on Hspa1b (Rno)
- Malt1 (MALT1 paracaspase): implicated via orthology, IEA based on MALT1 (Hsa)
- Mir155 (microRNA 155): implicated, TAS (Gt(ROSA)26Sor<tm1(tTA,tetO-Mir155)Fjsl>) PMID:22685206
- Psmb9 (proteasome (prosome, macropain) subunit, beta type 9 (large multifunctional peptidase 2)): implicated via orthology, IEA based on PSMB9 (Hsa)
- Stat5b (signal transducer and activator of transcription 5B): implicated via orthology, IEA based on STAT5B (Hsa)
- Mad1l1 (MAD1 mitotic arrest deficient 1-like 1): implicated via orthology, IEA based on MAD1L1 (Hsa)

Identifier: DOID:0060058
Synonyms: germinoblastic sarcoma; germinoblastic sarcomas; germinoblastoma; germinoblastomas; lymphoid cancer; lymphomas
Parent terms: is a lymphatic system cancer; is a lymphoproliferative syndrome; is a hematologic cancer; is a Neoplasms by Histologic Type
Child terms with annotated genes: non-Hodgkin lymphoma (243); B-cell acute lymphoblastic leukemia (66); lymphoid leukemia (205); chronic lymphocytic leukemia (20); testicular lymphoma (1); central nervous system lymphoma (4); Hodgkin's lymphoma (15); gastrointestinal lymphoma (1)
